Organism: Homo sapiens
Source: KEA3, GTEx.coexp library
Content: genes co-expressed with the kinase across GTEx samples

Co-expressed genes (300):
BNIP1, GUSBP5, WDR36, ZSCAN21, PARS2, INTS12, PLAA, TGS1, PYROXD1, AP4E1, YY2, BCDIN3D, PSMA1, UTP14A, VPS26C, GOLGA5, GNL2, EIF2S2, ATF1, ZNF383, CCT6A, GPN1, NIFK, LLPH, PHF5A,
CHAMP1, METTL2A, C5orf22, METAP2, MRPL36, MAK16, SCO1, TIMM9, UTP15, ZNF84, MRPL9, GRWD1, ZRANB3, NUFIP1, TOMM5, ALG10B, BRF2, IPO7, EIF3J, DDX18, UTP23, WDCP, PET117, POMK, TRMT10C,
PTCD2, ABCF2, ASNSD1, TIMM8A, YARS2, GEMIN5, SDAD1, OGFOD1, CSTF1, BFAR, POLR1G, RHBDD1, SMG1P6, POLR1A, BYSL, MRPS22, SMG8, POLR3D, AIMP1, ZNF79, TARS1, ZBTB6, TNPO1, DNAAF2, WDR43,
MTDH, SRFBP1, EIF3A, FAM114A2, PCDHGB4, ABCE1, ZSCAN20, WDR89, WDR4, PDF, PSMA2, MTREX, CDC5L, SAAL1, MRPS18C, TXNDC9, SRP72, ZNF670-ZNF695, GTPBP4, CSNK2A1, PRPF18, MRPL44, SNRPE, KARS1, STOML2,
NOP16, RRAS2, FAM120A, IGF2R, TRMT5, RPL7L1, TRMT61B, KLHL27, ALG10, UTP25, LTV1, MMADHC, TEFM, TRMT10A, TIMM23B, TWNK, POLR2B, TMEM186, MRPL3, PTRH2, CCT5, DPM1, MRPS16, LSM12, USP14,
PGBD4, GEMIN2, GPATCH4, RNASEH1, DNAJC24, RPP40, HGH1, BRIX1, VIRMA, FASTKD2, METTL15, NARS2, POLR1F, TYW2, KTI12, TMA16, FASTKD3, UTP20, ZCCHC10, MAD2L1BP, GTPBP8, BCCIP, KBTBD4, NOL10, IER3IP1,
SLC7A6OS, ZNF805, RSL1D1, PRMT5, ESF1, UTP3, MOCS3, APOOL, MARS2, TIGAR, SPTY2D1, YTHDF3, CENPBD1P, NOP14, RAD50, TRIAP1, PNO1, DBR1, ERCC8, UTP4, ZNF322, POP1, MED1, COA7, PITPNA-AS1,
CDV3, ELAC1, ZCCHC4, CPSF2, HAT1, IARS1, RRP15, MAP10, FCF1, EIF3I, NAA50, KRR1, UGGT1, MPHOSPH10, PDE12, LSM1, COPS2, UBIAD1, GTF2H2C, CEBPZ, MBTPS2, UQCC4, MRPS17, RPF2, TATDN1,
LARS1, LSM5, GNPNAT1, THAP1, ALKBH8, RPF1, MTERF1, METTL13, ZNF480, ABRAXAS2, WDR12, MRPL58, MED20, HOXC8, UFSP1, DCAF13, AZI2, DHX29, ICE1, WDR3, WASHC5, TRMT6, MGAT2, MRM2, BMS1,
UBE3C, GTPBP10, DHX33, G3BP1, DDX19A, CNOT7, DNTTIP2, TSR1, CCDC59, ZNF485, GART, LYSMD3, METTL18, EIF2AK4, TRIP11, ASCC3, RPUSD2, NUP37, SEC23IP, EMC1, EMG1, NOM1, PUS3, DCUN1D5, C6orf120,
NOL11, AIRIM, ZNF501, BLOC1S4, MIX23, RRN3, PURA, GBE1, LCMT2, PPP1R8, TTC27, SLC30A6, QNG1, PSMA3, FBXO22, NAA15, SHQ1, PCGF6, TRIM32, FERRY3, ZNF778, C18orf21, MTERF3, PMM2, EIF2S1,
MTX3, RRS1, RPAP3, ALG11, MRPL1, HEATR1, RARS1, URB2, NANP, GTF3C3, MYNN, ANAPC10, NIP7, TFB2M, DPH5, NOC3L, ANAPC1, POLR1B, ZBTB38, YME1L1, TIPRL, GTF2E1, ZNF619, MCPH1, SNRPB2

Kinase: RIOK2 (RIO kinase 2)
